MP_SMALL_DORSAL_ROOT_GANGLION
Mus musculus, MSigDB 2026.2.Mm, Mammalian Phenotype Ontology

reduced size a group of sensory nerve cell bodies located on the dorsal spinal roots within the vertebral column

Exact source: MP:0000964

Members (24):
- 4933434E20Rik
- Bdnf (brain derived neurotrophic factor)
- Cited2 (Cbp/p300-interacting transactivator, with Glu/Asp-rich carboxy-terminal domain, 2)
- Dst (dystonin)
- Erbb3 (erb-b2 receptor tyrosine kinase 3)
- Fkbp8 (FK506 binding protein 8)
- Gdnf (glial cell line derived neurotrophic factor)
- Mycn (Mycn proto-oncogene, bHLH transcription factor)
- Ngf (nerve growth factor)
- Nmnat2 (nicotinamide nucleotide adenylyltransferase 2)
- Nrg1 (neuregulin 1)
- Ntf3 (neurotrophin 3)
- Ntrk1 (neurotrophic tyrosine kinase, receptor, type 1)
- Ntrk2 (neurotrophic tyrosine kinase, receptor, type 2)
- Polb (polymerase (DNA directed), beta)
- Pou4f1 (POU domain, class 4, transcription factor 1)
- Prdm12 (PR domain containing 12)
- Rb1 (RB transcriptional corepressor 1)
- Rpgrip1l (Rpgrip1-like)
- Runx3 (runt related transcription factor 3)
- Shc2 (SHC (Src homology 2 domain containing) transforming protein 2)
- Sox10 (SRY (sex determining region Y)-box 10)
- Vcl (vinculin)
- Zfp106 (zinc finger protein 106)
